Disease: autosomal dominant Emery-Dreifuss muscular dystrophy 5
Species: Rattus norvegicus
Database: Alliance of Genome Resources disease annotations
Description: An Emery-Dreifuss muscular dystrophy that has material basis in an autosomal dominant mutation of the SYNE2 gene on chromosome 14q23.2.
Identifier: DOID:0070250
Synonyms: EDMD5; Emery-Dreifuss muscular dystrophy 5; SYNE2-related condition
Parent terms: is a autosomal dominant disease; is a Emery-Dreifuss muscular dystrophy
Evidence codes: IEA electronic annotation

Associated genes (1):
- Syne2 (spectrin repeat containing nuclear envelope protein 2): implicated via orthology, IEA based on SYNE2 (Hsa)
